Phenotype: telomere length: normal
Species: Saccharomyces cerevisiae S288C
Database: Saccharomyces Genome Database phenotype annotations
Description: The average length of telomeres.

Genes whose perturbation gives this phenotype (2):
- HRQ1 (ATP-dependent 3'-5' DNA helicase): null, classical genetics, telomeres in hrq1Δ cells are of WT length; deletion of HRQ1 yields only Type II survivors in telomer PMID:24440721
- TEN1 (Ten1p): overexpression, classical genetics PMID:11230140
